microRNA set: PLA2G15
Species: Homo sapiens
Database: miEAA, NPInter mature

microRNAs (22):
- hsa-miR-3202
- hsa-miR-7-2-3p
- hsa-miR-4292
- hsa-miR-129-2-3p
- hsa-miR-744-3p
- hsa-miR-4302
- hsa-miR-145-3p
- hsa-miR-1226-3p
- hsa-miR-1248
- hsa-miR-1225-3p
- hsa-miR-3194-5p
- hsa-miR-3126-3p
- hsa-miR-129-1-3p
- hsa-miR-1972
- hsa-miR-330-3p
- hsa-miR-218-1-3p
- hsa-miR-138-2-3p
- hsa-miR-604
- hsa-miR-326
- hsa-miR-1471
- hsa-miR-1237-3p
- hsa-miR-147a
